Organism: Rattus norvegicus
Source: Gene Ontology annotations
Aspect: molecular function
Evidence codes: IBA biological aspect of ancestor; IEA electronic annotation; ISO sequence orthology; ISS sequence or structural similarity; TAS traceable author statement

Genes annotated directly (4):
- Dct: enables, IEA; IBA; ISO
- Ddt (D-dopachrome tautomerase): enables, TAS PMID:9285056
- Mif (macrophage migration inhibitory factor): enables, IEA; ISS; ISO
- Mifl2 (macrophage migration inhibitory factor like 2): enables, IEA

GO term: dopachrome isomerase activity
Catalysis of the reaction: L-dopachrome = 5,6-dihydroxyindole-2-carboxylate.
Identifier: GO:0004167
Synonyms: dopachrome delta-isomerase activity
Parent terms: is a intramolecular oxidoreductase activity, transposing C=C bonds
